lethal - all die during pupal stage
Drosophila melanogaster, FlyBase phenotype annotations (phenotypic class, or the anatomical structure affected)

A phenotype of a population that is the death of all animals in that population during the pupal stage.

Identifier: FBcv:0002030
Parent terms: is a lethal - all die during P-stage; is a lethal - all die before end of pupal stage; is a majority die during pupal stage
Aspect: phenotypic class

Genes whose perturbation gives this phenotype (26):
- Atg1 (Autophagy-related 1): Atg1<Δ3D> PMID:19540338
- ball (ballchen): ball<2> PMID:24876388
- Cad96Ca (Cadherin 96Ca): Cad96Ca<d07355-ex266> PMID:19525935
- caz (cabeza): caz<2> PMID:30209068; caz<KO> PMID:30209068
- CIA30 (Complex I intermediate-associated protein, 30 kDa): NdufAF1<ex80> PMID:23226344; NdufAF1<EY09101> PMID:23226344
- Det (Deterin): Det<2180> PMID:23948252; Det<e01527> PMID:23948252
- ecd (ecdysoneless): ecd<1> (heat sensitive) PMID:31415125
- Fbxl7 (F-box and leucine-rich repeat protein 7): Fbxl7<8> PMID:25256343
- Flacc (Fl(2)d-associated complex component): Flacc<A> (male) PMID:29555755
- fru (fruitless): fru<ΔB> (recessive) PMID:24440396
- MED15 (Mediator complex subunit 15): MED15<js3> (recessive)
- MED19 (Mediator complex subunit 19): MED19<1> PMID:24786462
- MESR4 (Misexpression suppressor of ras 4): MESR4<79> (recessive) PMID:27280787
- Nrd1 (Nardilysin): Nrd1<R540X> (recessive) PMID:28017472; Nrd1<W369X> (recessive) PMID:28017472; Nrd1<K134X> (recessive) PMID:28017472; 1 more
- Orc1 (Origin recognition complex subunit 1): Orc1<KO> PMID:18711130
- pasha (partner of drosha): pasha<KO> PMID:24474768
- pcm (pacman): pcm<14> PMID:25836675
- PolE2 (DNA polymerase epsilon subunit 2): PolE2<LL07627> PMID:24224125
- ptc (patched): ptc<hdl> (recessive) PMID:19635474
- Ptpa (Phosphotyrosyl phosphatase activator): Ptpa<1> PMID:26586222
- RanGAP (Ran GTPase activating protein): RanGAP<EP1173> (female) PMID:30549175
- Rpt1 (Regulatory particle triple-A ATPase 1): Rpt1<P1> (recessive) PMID:17429695
- sicily (severe impairment of CI with lengthened youth): sicily<E> PMID:23509070; sicily<G> PMID:23509070; sicily<B> PMID:23509070; 3 more
- SMC6 (Structural maintenance of chromosomes 6): SMC6<jnj-R1> (conditional) PMID:23555814
- Usp5 (Ubiquitin specific protease 5): Usp5<leon-2> PMID:25152394
- Utx (Utx histone demethylase): Utx<1> PMID:24336022
